# protein import into nucleus (GO:0006606)

Organism: Caenorhabditis elegans
Source: WormEnrichr library GO Biological Process GeneRIF
Set type: genes linked to the term through PubMed papers that mention both

Genes (40):
age-1, apr-1, asm-3, atfs-1, bar-1, cdc-14, clk-1, crim-1, cul-4, daf-12, daf-16, daf-2, egl-4, gcs-1, grp-1, hcp-4, hsp-16.2, jnk-1, lbp-5, mdf-1, myrf-1, myrf-2, npp-20, npp-5, nrde-3,
ocr-2, ooc-5, pmk-1, pry-1, psa-3, skn-1, sod-1, sta-1, stip-1, tank-1, trx-1, unc-116, unc-83, yap-1, zfp-1
